TMEM266 (Homo sapiens): relations recorded in curated interaction databases

TMEM266 interacts with BIRC6 (BioGRID) [PMID 33961781]; EDRF1 (IntAct/BioGRID) [PMID 28514442]; ESR1 (IntAct/BioGRID) [PMID 31527615]; FBXO28 (IntAct/BioGRID) [PMID 28514442, 33961781]; HM13 (IntAct/BioGRID) [PMID 28514442, 33961781]; KCMF1 (IntAct/BioGRID) [PMID 28514442, 33961781]; KDM1A (IntAct/BioGRID) [PMID 28514442, 32296183, 33961781]; MEOX2 (BioGRID) [PMID 32296183]; RABEP1 (IntAct/BioGRID) [PMID 28514442, 33961781]; STX5 (IntAct/BioGRID) [PMID 28514442, 33961781]; TGFBRAP1 (IntAct/BioGRID) [PMID 28514442, 33961781]; VPS11 (IntAct/BioGRID) [PMID 28514442, 33961781]; WDR20 (IntAct/BioGRID) [PMID 28514442, 33961781]; WDR5B (BioGRID) [PMID 33961781].